Rxra (retinoid X receptor alpha) (part 4 of 5)
Mus musculus, TFLink, small- and large-scale evidence

Targets, continued:
Pogk, Psat1, Deup1, Il27ra, Fbxo21, Bzw1, Nipal3, Akap7, Ube2u, Spata16, Wnk2, Ttbk2, Kcnt1, Taok2, Dlx4, Htr1b, Nmu, Slc6a21, Scfd1, Uhrf2, Edn2, Hoxd8, Lgalsl, Rassf6, Teddm1a,
Dnai7, Gm20521, 4933427D14Rik, Lztfl1, Osgepl1, Grp, Aip, Gsta3, Abcd1, Slc25a54, Fgd2, Slc2a4, Selenop, Glycam1, Zfp367, Zfp105, Ice2, Tas2r140, Tex29, Sptbn2, Angptl6, Trpc5, Kif20b, Gm6356, Idua,
Spaca9, Zfp580, Kalrn, Vmn1r184, Arap1, Rbm26, Phgdh, Ifitm6, Cstl1, Jade1, Etfdh, Mcfd2, Cldn6, Wnt8b, Gfod2, Grhl3, Dgkg, Cldn14, Rundc3a, Tbc1d16, Pnma3, Vldlr, Snrnp40, Sat2, Nsmce4a,
Lpcat4, Clcn7, Ptk2, Dnajc9, Dnaaf1, Depdc5, Guca2a, Cytip, Zfp953, Ttc28, Per2, Epb41l3, Icmt, Elob, Gm21190, Nfkbib, Mettl2, Mogat1, Rnf43, Mpdu1, Spock1, Pibf1, Hook3, Zfp641, Gpc4,
Ntaq1, Clps, Lypd6, Afap1, Bcat1, Cdc42ep4, 8030474K03Rik, Cel, Rsl1, Vstm2a, Oprm1, Gm26620, Prrx2, Pank2, Iqcg, Sag, E030030I06Rik, Atp10b, Prpf8, Sod2, Ngly1, Liat1, Vasp, Pick1, 2210016L21Rik,
Otud6b, Gabbr2, Figla, Abcc6, Enpp2, Mtco2, Ptges3l, Zfp618, Chrng, Tnfrsf13b, Trpm3, Inha, Zfp790, Wdr89, Smg8, Lmntd1, Zfp738, Dct, Angel2, Fis1, Tmed11, Ramacl, Gm10803, Ophn1, Map3k4,
Ints13, Pcdh10, Lyset, Samd12, Or5b109, Zfp763, Idh3b, Ddx18, Cfl1, Or2t43, Psmd4, Onecut2, Morc2a, Glt8d1, Nhlrc2, Kcna1, Tmem147, Cyp2ab1, Ccdc51, Primpol, Pira13, Vcam1, Cfap210, Ccdc68, Tbxas1,
Fcrl1, Zfp592, Dph1, Zfp358, Rmdn1, Timeless, Slco1a1, Ctse, Hcfc2, Ptprb, Ubxn10, Ska3, Marchf2, Glp2r, Vat1, Tnc, Jagn1, Med24, 3110001I22Rik, Habp2, Fam161b, Ighv1-67, Flrt1, Pcbd2, Asb3,
St3gal6, Arhgef9, Dnaja4, Lipm, Chaf1b, Dnpep, Map1b, Nop56, Trim65, Pmepa1, Stk38, Qtrt2, Lrrc71, Chmp2b, Tex261, Tm4sf19, Rdh12, Syt12, Lvrn, Hspa9, Synpr, Fzd2, Nek10, Pfkm, Gpr162,
Entpd2, Or8g21, Zfp354b, Tmprss11b, Rasl11b, Psmc3, Pcnp, Syt16, Tpd52, Ccdc198, Rtel1, Gbp10, Celf1, Ankrd60, Eif4h, Kcnd1, Hbq1a, Rps16, Castor1, Atp10d, Ube2z, Or1x6, Ighv8-5, Trim72, Ube2g1,
Capn6, Arhgap32, Pygo2, Tprn, Tsen2, Fbxo48, Ca7, Gemin6, Auh, Smr3a, Gnai3, Dhx9, Wdcp, Scx, Tmem151a, Bcl7b, Cyp2d9, Nrg4, Nr4a3, Spag4, Thbs4, Zfp296, Cfap221, Pcdhb13, Chrac1,
Leprot, Gm20715, Tceal3, Fate1, Gm5134, Cotl1, Tmem143, Gimap6, Taf1d, Rangrf, 4930474N05Rik, Ica1l, Hcst, H2ac12, Ttc24, Gas1, Rrm1, Zfp280c, Dhx32, Lrrc7, Pura, Serpina1f, Kcnf1, Wdr25, Abca8b,
Higd1b, Gm9881, Tfcp2, Serpina10, Arhgap9, Tmtc4, Zdhhc21, Catspere2, Emc2, Nufip1, Tbc1d2, Snapin, St6galnac3, Zcchc24, Rad51, Man2c1, Or9s13, Tmc8, Egflam, Foxa1, Fhad1, Araf, Mgat3, Mageb16, Frmd7,
Cops2, Ninj1, Otop1, Mthfd2, Vps37a, Traf3ip2, Lrmda, Txnl4b, Fth1, Fam117b, Ssbp2, Dtx3l, Fbxl12, Ppic, Sgip1, Gm20661, Elf5, Fancl, Jph3, Them5, Foxl1, Rai14, Dmgdh, Slc29a3, Dazap1,
Zc3h13, Tmtc1, Serpinb1c, Prpf18, Cpsf3, Cyp4f15, Rap2c, Hnf1b, Tor1aip2, Ccdc97, Slc30a6, Siglecl2, Plekhg1, Fbh1, Eif3c, Rcn1, Krt73, Rbm12b2, Stc2, Siglecg, Atp5pf, Cyp2c50, Grik2, Lilra6, Vdac3,
Arap3, Grik4, Mgp, Nelfcd, Npepl1, Prr36, Trrap, Rimklb, Sft2d1, Luzp2, Gm16485, Nip7, Or4c121, Cimap1d, Rab3a, Gins1, Mapk1ip1, Slc25a10, Akt2, Henmt1, Tmem222, Dhx8, Pex11a, Pin1, Atl3,
Cytl1, Impa1, Mnmip1, Uts2, Mff, Nudt21, Polr1has, Adamts10, Ubac1, Atad3a, Fbxo39, Ctnnbl1, Ptgr1, Tmem69, Eri2, Man1b1, Tjp3, Bcr, H2bc12, Cybb, Zfand2a, Vbp1, Ilk, Cacng5, Rab1a,
Lzts1, Pdia3, Ppp4r4, Nt5e, Tff2, Aldh6a1, F2, Noc2l, Tspan7, B3gnt2, Pxmp4, Ctss, Lrrc10, Casp8, Oasl2, Dlgap3, Adamtsl3, Aifm2, Actl7b, Sgk3, Zfp472, Btbd7, Idh2, Mesd, Synrg,
Col7a1, Ube2n, Tns4, Klrb1b, Mcoln1, Pdzrn4, Atp23, Pth1r, Rasal3, Zfyve1, P2ry4, Eef2kmt, Nme7, Ago4, 4933408J17Rik, Or4f54, Kif14, Orc3, Brix1, Gtf2e1, Gprc5a, Smyd4, Set, Ears2, Adad1,
Igkv14-111, Nkain3, Misfa, Erich1, Icam2, Meikin, Pdzk1, Gnl3l, Tmem202, Foxq1, Ankef1, Gstm1, Cdhr3, Spred3, Arhgef37, Dpt, Vangl1, Zfp438, Nxpe2, Crebrf, Fbxo46, Col9a2, Rnf10, Tmco6, Spdya,
Oxsm, Dzip3, Ccn3, Rps23, Tpm3-rs7, Prss59, Uimc1, Tigar, Fiz1, Hrk, Spsb3, Cmip, Neurl4, Fancm, Tm9sf3, Hbs1l, Pspc1, Or1l4, Eipr1, Commd5, Cyp51, Prpf3, Polr3c, Lxn, Zbtb17,
Ccdc61, Lipa, Thyn1, Nherf4, Adrb1, Jarid2, Rxra, Lce3a, Cnnm1, Stmnd1, Crisp4, Tsr3, Golim4, BC030500, Il13ra1, Cnksr1, Oas1g, Spesp1, Lhfpl7, Wfdc15b, Syf2, Cox10, Polr1b, Tatdn3, Syt8,
Sprr1a, Mterf1a, Mycbpap, C1ql1, Shroom4, Uqcr11, Osbpl9, Zfp341, Mt4, Sdr42e1, Zfp788, Ccl24, H2bc27, Pnpla5, Ccl4, Cenpb, Twsg1, Psme1, Grm7, Pex5, Bicd2, Mplkipl1, Ddx47, Smyd2, Trav12-1,
Esrp2, Rabepk, Camk2n2, Cfi, Wdfy3, Gad1, B4galnt4, Pramel12, Prc1, Pelo, Aoc1, Trappc14, Kiaa1522, Coq5, Sult2b1, Tmod4, Cd38, Tnfaip3, Pacrg, Eif2d, Septin2, Uroc1, Asah1, Mob2, Gm3164,
Gbp9, Pcdhac1, Usp32, Smim40, Zbtb2, Zfp563, Ccnb1, Cdk16, Mapkapk2, Srms, Fkbp14, Ndufaf6, Thra, Tm9sf4, Prlh, Ywhah, Efna3, Alg3, Cul3, 2010315B03Rik, Cdk6, Tuba1c, Ccl5, Hgs, Upk3bl,
B4galnt2, Pdcd10, Acot11, Bbs9, Nudcd2, Gngt2, Ppp1r15b, Sertm1, Bcas2, Zfp280b, Cep192, Psma3, Gli1, Zfp345, Ptchd1, Mitd1, Rnf41, Trex1, Fbxo9, Pop4, Aldh16a1, Tpsab1, Defb5, Zfp365, Spsb4,
Sesn3, Myo7a, Chpt1, Sergef, Cd80, Cp, Trim67, Dusp14, Tigd3, Anapc10, Gm44503, Pigq, Syne4, Garem1, Rbm34, Flg, Scai, Ubr3, Gpr35, Hrct1, Cracdl, Plscr1, Tex48, D7Ertd443e, Lcn10,
Zfp608, Gm42669, Nadk, Slc24a4, Gpr37l1, Kat7, Fam124a, Rragd, Cspp1, Zswim7, Srgap2, Sv2c, Kctd6, Fgf4, Msn, Tspan32, Cage1, Pggt1b, Vps13a, Slfn3, Asb2, Skic8, Gm13275, Rev3l, Arsj,
Trav15-2-dv6-2, Ppp1r9b, Cog3, Klf9, Cldn5, Ptk7, Nsun4, Exosc8, Actl11, Nfkbia, Mtrr, Kctd20, Anapc15, Calr3, Grk5, Fastkd1, Tmem132a, Nynrin, Chtop, Suv39h2, Ecrg4, Ttr, 6030452D12Rik, Gad2, Coq7,
Ankrd13d, St7l, Nlrp14, Mblac2, Exoc3l2, Ahrr, Ccdc57, Lemd3, Prdm16, Npr3, Gtf2h4, Haus2, Ncbp1, Nanp, Polr1g, Mroh8, Coa6, Irf1, Zfp169, Pgpep1l, Abca12, Dynlrb1, Irs3, Pnp2, Srfbp1,
Gskip, Col24a1, Pld3, Tmem41a, Ecpas, Gm525, Prxl2c, Clk2, Fastk, Mpzl2, Cadm4, Dlg1, Larp4, Dusp2, Ptpn3, Cnot4, Mecp2, Ccdc18, Bckdha, Or6d12, Trpc1, Vcl, Vps18, Gm11172, Ak1,
Gfm1, Kcnj12, Pmp22, Hemgn, Zfp428, Ly6g, Gramd1c, Smim3, Zbtb7a, Or1s2, Rtp2, Zfp974, Pla2g2a, Lztr1, Ctrb1, Upf1, Klk6, Pdzd2, Olfm4, Synpo2, Alkbh1, Drc8, Pramel7, Krtap4-24, Snx20,
Aars2, Ctnnd2, Kif2a, Or51a7, Ccnc, Ogfod2, Acot5, Rbmxl1, Ptprq, Pimreg, Gna13, Or13c25, Ptger1, Hspa12b, Ccnl1, Aaas, Ttc23, Cul7, Fzd4, Cfap46, Tatdn1, Serpini1, Prkx, Psmc5, Sod3,
Calm1, Apcdd1, Tnks2, Nbn, Cul2, Stmn1, Ppm1l, Mpzl3, Ighv1-50, Taco1, Dlec1, Atg5, Coa8, Mpv17, Sema4a, Rab39a, Rnd1, Gpsm2, Cnppd1, Slc28a1, Avpi1, Gprasp3, Gprasp1, Hsd3b3, Timp2,
Tktl2, Mvp, Irx5, Pwp1, Btbd8, Gpr137, Rrh, Psmd5, Abca13, Gsto1, Mill1, Cd22, Slc25a16, Slc22a4, Tob2, Usp47, Rbfa, Cck, Ndufaf7, Lgi3, Ppp2cb, Serinc1, Wbp2nl, Prpf31, Txndc11,
Lsm1, Tat, Rgs7bp, Mab21l3, Ppp1r12c, Ubxn11, Atp5mc2, Syt7, Supt6, Acta1, Celf5, Zfp850, Cdc42se2, Kcnk2, Psme3, Zyx, Shld2, Gm5627, Cgref1, Rpl7a, Dapk1, Sra1, Pnpla3, Fignl1, Cep85l,
2700049A03Rik, Rps27a, Slc13a3, Dkk2, Arel1, Ppdpf, Rtl5, Cntf, Nr4a2, Pcdhga6, Ubfd1, Ces2a, Mtch1, Cct2, Nhlrc1, Cpne1, Gpatch11, Pola1, Vpreb3, Cog8, Pum2, Loxl1, Rbpms, Yeats2, Scnn1g,
Tmem169, Dennd5a, Tmtc2, Cmtm6, Mdfi, Efnb3, Dcun1d4, Mamdc4, Kiss1, Cep85, Nr1h3, Rab5if, Fbxw8, Anxa9, Zfp13, Tmem207, Nupr1, Abcd4, Spryd7, Gpatch1, Usp29, Syt9, Ube2ql1, Enoph1, Smarcd1,
Icosl, Adam19, Wdr17, Tns3, Gm8369, Tk1, Pard6b, Fxyd5, Arap2, Clptm1l, Lypla2, Champ1, Vps37b, Nherf2, Zfp950, Rbbp8, Or4z4, Kif13b, Morn1, Stat6, Pkd1l2, Ebp, Arhgef7, Trit1, Trim30d,
Usp14, Akap5, Txn1, Ciao1, Rnf4, Cox6a2, Tmbim6, E2f3, Gucy2e, Micos10, Pram1, Kcnj8, A030005K14Rik, Zfx, Msantd3, Perp, Rps25, Ikbkb, Tle7, Anxa6, Cd53, Mtarc2, Unc5cl, Dek, Nlgn2,
Phactr4, Thap2, Rundc1, Plxdc2, St13, Proca1, Rnf215, Pcdhb14, Zfp948, Gfpt2, Ednra, Prok1, Sntg1, Nfya, Mri1, Slc16a4, Rasgrp4, Tlr11, Ca3, Apbb1ip, Nfx1, Cebpz, Or4k40, Trpt1, Imp3,
Leprotl1, Irf2bpl, Trp53bp2, Dus1l, Cyth3, Or8g34, Slc17a4, Lep, Mbip, Dppa3, Lrp3, Ccdc116, Zc3hav1l, Or5w14, Mxi1, Mybphl, Mmp15, Fbf1, Mbtd1, Atp5mg, Gorab, Dtnbp1, Epb41l4b, Cxcr6, Bcl2l15,
Mplkip, Klhl11, Tbc1d9b, Stn1, Abhd14a, Gnb3, Gid4, Hltf, Hycc2, Gm10300, Stk32a, Dnmt1, Zik1, Zbtb24, Prep, Zfp7, Gm4861, Qser1, Nrxn1, Cox20, Prcc, Man2a2, Slc24a2, Birc7, Abca9,
Ramac, Tmc6, Coa5, Atp12a, Got2, Leng9, Klk1b9, Nell2, Pgm2, Trmt10b, Kcnk15, Ttc9b, Ca12, Ercc6l2, Gnai2, Ppm1e, Tmem214, Gm20509, Cep170, Gm49486, Wdr72, Calcrl, Vdr, Aup1, Awat1,
Wrap53, Zfp9, Cox6b2, Mterf3, Art1, Sspn, Krt27, Piwil4, Tspan33, Anp32e, Cdc20, Plg, Rplp1, Spin1, Rgs20, Vegfd, Mrpl57, Trmt10a, Zbtb35, Rgn, Sidt1, Notch1, Arhgdib, Map4, Kctd11,
Slc22a26, Pik3c2g, Gpat2, Sall2, Eif4ebp2, Trp53rkb, Eef1akmt1, Adgrf4, Gm20479, Ddn, Cntnap5c, Gng2, Osm, Grhl2, Kcnk12, Ermardl1, Ndrg1, Scd4, Ccdc93, Zmynd15, Sparc, Eif2a, Rcn2, Bahcc1, Nudt12,
Lhb, Sp110, Rubcn, Furin, Dao, Mlkl, Card6, Dym, Dynlt3, A530016L24Rik, Crhr2, Slco5a1, Vps45, Ccdc12, Smarca4, Adss2, Spata31d1a, Rcan2, Gas6, Ggt5, Epop, Wdr53, Rps14, Dcx, Amph,
Nr6a1, Agk, Pla2g15, Fam98b, Ythdc2, Gm9958, Ppid, Arfip1, Pld6, Pdzd11, Itih1, Rab28, Ogn, Trbv21, Zkscan4, Fmr1, Rpl34, Ucp3, Prkd2, Slitrk6, Bbox1, Ilkap, Gm10750, Gata4, Lgr5,
Als2, Fam110c, Btd, Snx5, Pomgnt1, Kat14, Pcgf3, Cops6, Sf3b4, Ap3b2, Ifit3b, Aldh3b2, Gas7, Atp13a3, Diaph3, Tyms, Rrp36, Cd40, Ddx60, Plcd4, Eral1, Odad1, Ptcd1, Prss57, Zfp747,
Prkaa2, Dbndd1, Vmn2r124, Fahd2a, Eepd1, Krt74, Casp12, Nr2e1, Csnk1g1, Tbl3, Zfr2, Vgll3, Smad3, D2hgdh, Stox2, Pxdc1, Trappc5, Nans, Nin, Large1, Otx1, Tmem238, Brd3, Tfap4, Pdcd2,
Dcakd, Dph6, Gbf1, Mapk8ip1, Card14, Kbtbd2, Adgrb1, Ccdc15, Tmem92, Or56a41, Supv3l1, Il17f, Ntng1, Aplf, Rabl3, Orai3, Marveld2, Ces1g, Gtf2h1, H2-Q4, Prr15l, Ryk, Tada2b, Rpn1, Med27,
Rnf114, Gm10663, Fbxw9, Dmxl1, Entrep3, Sms, Tex50, Ube2q2, Chst9, Nars2, Tex101, Flt3l, Rragb, Trim66, Ereg, Nr1h5, Rabgap1l, Fbxo15, Pnrc1, Cenps, Smim24, Rybp, Garin3, Yeats4, Pvalb,
Gtpbp10, Gm14443, Ift27, Shfl, Rrp15, Park7, Poli, Mcu, Bloc1s2, Dhrs11, Prcd, Nckap5, Mmp12, Cog6, Rec114, Socs7, Mat2b, Gdpd1, Snw1, Lonrf1, Ccdc32, Hivep1, Rbm25, Cxcl2, Cyp2c40,
Rap1gds1, Lrp2, Lhfpl2, Fars2, Psmf1, Mlxipl, Phospho1, Or13c7b, Trappc6b, Lrp1, Cnbd2, Fras1, Atp2c2, E330034G19Rik, Phtf2, Cyp4f16, Zfp697, Zfp599, Lmnb1, Tex11, Wdr45b, Atat1, Cdip1, Tardbp, Ttf2,
Gpa33, Fgl2, Slc35a3, Tmem41b, Armcx3, Serp2, Tmem179, Armcx1, Rps6ka2, Gm49342, Nr1i3, Ier3ip1, Cacna2d2, Jak3, Snupn, Tmem278, Padi4, Prpf4b, 1700020L13Rik, Brox, Phb1, Abca16, Wfdc17, Chchd2, Dpy19l1,
Cdk17, Eif3g, Nek8, Neu3, Exoc6b, Abi3, Dpp9, Dcdc2a, Zeb1, Ripor3, Atpaf2, Gm13090, Cops3, Cops4, Stub1, Psme4, Or4d10c, Washc3, Kcnc1, Dcp1b, Gon4l, Slc28a2, 8030441M13Rik, Lrch4, Angptl3,
Agrp, Nsl1, Rnase4, Ppm1b, Fchsd2, Il4, Ypel3, Sbds, Mark3, Cfap20, Baiap2, Nab2, Adgre5, Slc16a8, Ptgdr2, Duox1, Fyttd1, Mrpl24, Bnip2, Nlrp9a, Kif3a, Trim27, Phf24, Nox1, Pla2g1b,
Maml1, Gaa, Sesn2, Fam53a, Abhd17a, Pdxp, Asphd2, Klhl28, Mrpl12, Phtf1, Cfap410, Dpp10, Ssu72, Dmrtc2, Mief2, Tmem253, Fam91a1, Nkrf, Recql4, Il16, Airim, Vipr2, Epha1, Nell1, Eci1,
H2-DMb1, Smg5, Mdk, Mzb1, Zfyve19, Knstrn, Srpk2, Capn10, Cse1l, Spata31e2, Whr1, Chst3, Pip4k2c, Zbtb18, Pde4dip, Ctu2, Srcin1, Cuedc2, Suox, Rab5b, Tas2r123, Lrrtm2, Ak4, Cebpa, Or5v1,
Gm37240, Ftmt, Arhgef3, Sfta2, Ptcd2, Sin3b, Ighv1-42, Kcns1, Kcns2, Spaca7, Ticrr, Ccdc66, Mettl25b, Cripto, 4930596D02Rik, Nap1l3, Haus1, Vegfc, Serpina1a, Dnajc25, Eif4a3l1, Nat3, Mus81, Taf1b, Tlcd3a,
Anxa1, Bcl2, Ppib, Nsmce3, Tjap1, Or4p21, Ugdh, Adcy7, Rgs5, Zfp623, Atg9b, Brsk2, Krtap9-21, Bank1, P4ha2, Psmg4, Grifin, A630023A22Rik, D630045J12Rik, Or4c104, Tmem116, Mib1, Kpna7, Gemin8, Dusp11,
Tc2n, Rsph9, Npy2r, Cbx7, Cast, Nefm, Sgpl1, Slc9b2, Catsperd, Trav9-4, Cox6c, Apbb2, Eny2, Ints3, Pidd1, Cemip2, Pgap2, Bbs2, Xdh, Bbs7, Rgs2, Cav1, Larp4b, Mup10, Gprc5c,
Hnrnpu, Pxt1, Dolpp1, Ctnnbip1, Pfn1, Iba57, Obox3, Rcc1, Itpkb, Arhgef17, Shank2, Prelid3a, Igkv9-120, Irf6, Akirin2, Lims2, Gm10717, Tnni3, Ubl3, Coa3, Gm9925, Vps39, Ankrd28, Hdac4, Or5b107,
Bmpr2, Carmil3, Tmppe, Oxnad1, Ccs, Lrp5, Hectd2, Parp12, Vcf2, Il12a, Ift80, Efcc1, Zfp982, AU041133, Smurf2, Trav3-3, Cfap69, Got1, Hyou1, Zfp944, Golga4, Ndufb11, Ccdc92, Col4a6, Fam222b,
Rapgef1, Miox, Atp13a1, Pcdhgc5, Atxn7, Cd300ld, Mphosph10, Dgkq, Zbtb44, Paqr3, Whamm, Rnf130, Cadm1, Rad23a, Plekho1, Lars2, Zfyve27, Eif3e, Zfp146, Col1a2, Eif3d, Spata13, Hdac5, Dgat1, Zfp711,
Ptger2, Arfgef1, Cd177, Nemp2, Kazald1, Sptssa, Nt5c, Omg, Orc2, Msrb1, Igkv8-34, Tcta, Itgb3, Gxylt2, Dusp3, Ndufb3, Or2a51, Myh4, 1810024B03Rik, Cela1, Gm3667, Nptxr, Wbp4, Cables2, Traj48,
Fos, Rhno1, Zfp30, Etfa, Adgrl2, Ston2, Pgm5, Limd1, Sptan1, Rbis, Ttll13, H2-Ob, Tmem144, Fbll1, Lhfpl4, Or2w3b, Vax2, Mocs1, Tafa2, Ccnd3, Marchf7, Reep6, Pam16, Ppil1, Serpinb12,
Rxfp2, Ocrl, Trak2, Ppp2r2b, Prdx1, Gprc5b, Mxra8, Mcrs1, Gabrr2, Ccr3, Ano7, Pax1, Oosp2, Krtap5-1, Slc22a27, Gclc, Zfand2b, Lurap1, Slc22a13, Pfkfb2, Wdr73, Wfdc1, H2az2, Ndufa12, Ets2,
Ypel4, Tapbp, Inhca, Cryge, Gramd4, Rpl35, Ppil3, Btf3, Foxl3, Ptp4a1, Naip6, Golga5, Mrpl36, St8sia6, Or8u10, Mmp21, Hsd11b2, Cxcl14, Klhl2, Trpc3, Or10ad1, Grpel2, Sufu, Fcer1g, Pax7,
Ubtfl1, Marcksl1, Cul5, Nkx1-2, Mrgpra1, B430203G13Rik, Rab3gap1, Ythdc1, Zfp54, Slc2a9, Ubxn2a, Mvk, Mtarc1, Actg2, Avpr2, Sart3, Mob3b, Zfp385b, Gm10309, Spata46, Hecw1, Mmachc, Cnksr2, Rtn4, Prl6a1,
Gm5141, Apoh, Slc8b1, Tfpt, Irgm2, Mtus2, Sf3a2, Vps29, Nt5dc2, Acox1, Cnp, Ppp1cb, Nos3, Tfip11, Kcnk7, 4930455H04Rik, Ninl, Tro, Rpl6, Nek9, Lctl, Tmsb4x, Nup62cl, Tsc2, Glud1,
Tagln3, Ndufc2, Lsm3, Tafa4, Cux1, Ascl5, Igkv6-23, Ptpre, Adam2, Rorc, Asz1, Ugt1a1, Lyz2, Gmfb, 9530068E07Rik, Trp53rka, Armc6, Spock3, Tma7, Gm8108, Tnni1, Gm10217, Rnf8, Cds1, Cryaa,
Oat, Gpr151, Gm10845, Slc4a8, Or10ak9, Txndc17, Ttc14, Cdkl5, Tex19.1, Git1, Alox15, Gm10577, Nav2, Zfp335, Carmil1, Acvr2b, Ing5, Mxra7, Mthfsd, Gm26965, Prkar1a, Cd1d1, Or6b3, Rbp2, Pnpla1,
Strn, Zfp692, Bicc1, Eef2k, Fbxw17, Cntrob, Med12l, Oxct2a, Zbtb45, Macir, Sdcbp, Mapk4, Mfsd8, Hectd4, Tmem130, Dkk4, Mfap3, Cryba4, Srcap, Dnajc12, Cox11, Lama1, Ndc1, Rbm8a2, Usp2,
Kbtbd6, Triobp, Mrc2, Nfu1, Crebzf, Gtpbp4, Hnf4a, Gast, Mocos, Sel1l2, Psmb5, Kcnk6, Pafah1b3, Cpped1, Spsb2, Gsk3a, Stk31, Elf3, Rgs4, Ghsr, Trav6-4, Inpp4a, St6gal2, Atxn10, Prss55,
Cilp, Fam178b, Clpx, Afp, Tmem107, Rplp2, Thumpd2, Rsad1, Nek3, Myo5b, Rinl, Lrrn1, Mtf2, Umps, Sarm1, Gm3696, Slc23a4, Fer, Mrps18b, Smc1a, Srrt, Cyrib, Rtraf, Utp23, Nupr2,
Usp6nl, Mettl16, Npas2, 4930579F01Rik, Or4c127, Ermp1, Snap23, Gapdh, Fgd5, Med4, Tmprss11f, Alg12, Chuk, Spaca4, Hpd, Rbm46, Urgcp, Map2, Ankrd50, Krtap12-22, Hif1a, Sfrp4, Dbr1, Ces2h, Rab11fip2,
Tm7sf3, Dnase1l1, Trgv3, Elovl3, Gm27027, Pi15, Zfp408, Brap, Lgr6, Hfe, Ywhag, Timm8a1, Loxhd1, Slc6a17, Rnf5, Hdac9, Marveld1, Flrt2, Ddx52, Smim33, Hsd17b8, Eif2s1, Esd, Slc6a19, Eml5,
Ildr1, Il1rn, Cwc22, Igf1, Dvl2, Slc26a8, Fbn2, Fezf1, G6pc3, Rfx8, Iigp1, Dram1, Snrnp25, Psors1c2, Vav3, Sbk2, Asb6, Nalcn, Scnm1, Cdc73, Syce1, Misp3, Lman1, Ssc5d, C3ar1,
Copa, Stard3nl, Syt10, Gm11116, Nudt22, Nmt1, Zfp619, Ccdc134, Pate1, Rbm22, Gabra4, Trpm5, Mettl5, Etv6, Fst, Mpz, Supt16, Nlrp4f, Gsc2, Klf11, Rpl38, Mxd4, Retn, Bub1b, Rgsl1,
Dync2li1, Wee2, Kif3b, Nr0b1, Vmn1r44, Wasl, Prr16, Ganab, Rb1, Ankrd16, Ccdc200, Ralgapa1, Fto, Vmn1r28, Cdk5rap2, Oxsr1, Kcng2, Ccm2, Azi2, Khdc4, Gnpat, Cd8a, Dand5, Malrd1, Brd10,
Mogat2, Grwd1, C2, Atg3, Gtsf1, Cubn, Grik1, Mrpl55, Pdk1, Il34, Ptk2b, Psmd13, Krt17, Zfp449, Mettl26, Prkcq, Ggps1, Cyp1a2, Borcs8, Unc45a, Phf11b, Rab30, Pgap4, Ddx50, Sec14l5,
Tln2, Tigd4, Prmt9, Mfap1b, Orc6, Necab3, Or2t26, Scarf2, Zfp292, Bche, Sdad1, Serpinb9g, Ly9, Uggt2, Nosip, Iars1, Tmem120a, Adam24, Retnlg, Ppp1r10, Map3k5, C2cd3, Large2, Msto1, Prrc1,
Muc13, Or1q1, Pycr3, Ptdss1, Zfyve26, Mal, Micu3, Dnaja2, Ppp4r3b, Sema5a, Por, Naf1, Hrc, Gtf3c2, Spic, Cfap299, Ide, Rassf2, Pex26, Zfp872, Rab26, Slx4ip, Cpne5, Mrpl33, Tns1,
Cldn16, Myo1e, Glt6d2, Dtx4, Clk4, Gm26741, Csk, Odad2, Cox4i2, Zfp784, Scaf1, Zfp647, Ankmy2, Ndor1, Onecut3, Abca3, Fktn, Arsb, Stx3, Nubp1, Arfrp1, Adcy10, Aprt, Naip1, Slc12a5,
Cstdc1, Dnah7c, Fam117a, Smok2a, Asap1, Coq8b, Saa2, Terf2ip, Phb2, Spata32, Pfdn2, Cenpw, Traj29, Ldha, Krt71, Adamts13, Tdrd1, Vmn1r6, Zar1, Csgalnact1, Tspan9, Was, Azin2, Rrp7a, Or5b24,
Top1mt, Lypd10, Plvap, Prlr, Fam72a, Gadl1, Naga, Elmo2, Il1r2, Grhpr, Prpf4, Cdc45, H4c1, Mrpl21, Mmp1b, Atp5pb, Hs6st2, Nsun7, Pex11g, Trmo, Angpt4, Hsp90b1, Axdnd1, Cttnbp2nl, Dnah6,
Nptn, Prr23a2, Epn3, Hs3st3b1, Lcmt2, Tut4, Maml2, Chrm2, Prss54, Sirt1, Zfp945, Dipk1a, Igkv8-28, Stk38l, Zpld2, Apc2, Elovl6, Rpusd4, Or2h1b, Yars1, Rbms1, Mtcl2, Rasl10a, B4galt4, Spcs1,
Hc, Napepld, Dcps, Insyn2a, Rhog, Acaca, Haus3, Galr1, Cyfip1, Zfp689, Csn3, Igkv3-10, Rnf113a1, Chst10, Coxfa4l2, Rad18, Cntnap5a, Grik3, Zfp282, Tmem59l, Phf12, Myt1l, Nop10, Oard1, Best3,
Cpa4, Enc1, Mas1, Eef1e1, Zhx1, Gm20547, Sema3c, Avpr1a, Sgca, Gnao1, Hydin, Atp6v0e, 4921528I07Rik, Gm28041, Hr, Arfgap3, Lrpprc, Ammecr1l, Tenm2, A830082N09Rik, Snx1, Sema4c, Rbm10, Dmtn, Dusp10,
Ina, Epor, Fndc10, Ly86, Caap1, Opcml, Sars1, Ednrb, Fam169b, Rlf, Cidea, Serpinf2, Zfp644, Xpa, Ephb4, Rtn3, Mindy4, Nudt6, Rhobtb1, Chd4, Nsdhl, Il6, Prpf38b, Pdx1, Nceh1,
Ptgs2, Cc2d1b, Jam3, Lrrc4b, Atp5me, Lasp1, Lgals3bp, Zfp773, Crot, Rhob, Cdin1, Nomo1, Gpr160, Bmp6, Ormdl1, Egr3, Smoc2, Acbd4, Prl3c1, Scn1b, Clns1a, Tysnd1, Cracr2a, Cmtm2b, Uckl1,
Eef1d, Tmem259, Nt5el, Yod1, Tnip1, Grb14, Man2b1, Slc1a3, Arl11, Tmigd3, Cinp, Gna12, Vmn1r45, Fastkd5, Lmbrd2, Zmym4, Comp, Paox, Rtf2, Taf4b, Wasf1, Inafm2, Sel1l3, Efl1, Slc19a3,
Slc60a2c, Zfp526, Fev, Ltn1, Cd274, Hint1, Slc25a19, Cables1, Aacs, Spg21, Arl6ip1, Soat1, Pnma2, Spire2, Naa10, Appl1, Cdkn1a, Rarb, Tnpo2, Cnga1, Casp6, Etfb, Ubash3b, Eci3, Elf2,
Fbxl8, Dynlt5, Hyal2, Ecscr, Dcaf4, Arhgap10, Rspry1, Alpi, Hoxb4, Lsp1, Tsnaxip1, Ppp2r5c, Tspan1, Cyp2s1, C8g, Mrpl54, Cct5, Nfia, Asns, Gm20538, Rnf222, Pcdhb2, Klhl35, Clybl, Arhgef15,
Cd244a, Map3k20, Baz2b, Gm19684, Hunk, Hivep3, Or52h1, Gm10959, Mfap3l, Ikbip, Prmt3, Dffa, Tbc1d22a, Folr2, Arhgef26, Mras, Prm3, Rsrc1, Drosha, Myl6, Cby3, Nenf, Pdap1, Ddx59, Lamtor5,
Zfp628, Niban3, Traj38, Slc16a2, Tnfrsf4, Gm15517, Adamtsl5, Ulk2, Rps28, Trabd2b, Slc51b, Mob4, 4930558K02Rik, Atr, Ces1f, Wdr7, Or51h1, Prkag3, Rab40c, Epo, Ccdc191, Apoc3, Ephx1, Lrrc73, Hmbs,
Uqcc4, Loxl3, Nek5, Spmip10, Alox12b, Ccdc159, Bcs1l, Tmem275, Grin2b, Igtp, Rasgrf1, Dynll2, Igfbp4, Cacfd1, Ifna6, Ndufa10, Cyld, Nme4, Satb1, Senp5, Crisp3, Rap2a, Emp1, Ryr3, Arl14,
Klrb1, Jade2, Abhd13, Ces3a, Engase, Kcng3, Rnase9, Dnajc14, Sdc4, Cd48, Rasal1, Parp14, Igfbpl1, Gcnt7, Vasn, Grip1, Melk, Itih4, Zbtb7b, Zfp473, Itgb2, Efemp2, Slc25a39, Mzf1, Kpna4,
Pheta1, Akain1, Zdhhc11, Edem2, Hadhb, Zmynd10, Sfxn2, Oas2, Hkdc1, Prr23a3, Aste1, Cdkn2aip, Nicn1, Ugt2b36, Neurog3, Fbxl9, Dqx1, Tmem39a, Npdc1, Astl, Eml1, Xrcc4, Lipn, Itga7, Ldhal6b,
C1s1, Majin, Slc12a9, Lamp5, Btg3, Ppp3r2, Vmn2r93, Mcm8, Cebpd, S100a3, Rad54b, Nrip3, Osgin2, Kmt5b, Ugt2b35, Abitram, Ankrd46, Adam23, Ncf4, Slain1, Dbx1, Npm1, Pianp, Lhx3, Cd5,
Sycp3, Cngb1, Slc6a2, Ccdc33, Smad7, Plekha6, Lrfn5, Ddr1, Slc25a13, Tex26, Cdh16, Sun2, Tcea1, Hcrtr1, Maneal, Nos1, Pnoc, Prelp, Zfp324, Mmd, Becn1, Clec2l, Uck2, Bach2, Nxph3,
Ces2c, Btf3l4, Sucnr1, Or5h23, Flt1, Zfp458, Cntn5, Mlf2, Pigs, Tinagl1, Alx3, Nudt10, Cpne8, Ppp4r1, Hexim2, Vps28, Rbm7, Havcr2, Rph3al, Tm9sf2, Numb, Zfhx3, Mfsd2b, C1ql2, Rpl30,
Napg, Ttll3, Cops7b, B430218F22Rik, Zfp696, Plbd2, Rsph4a, Gm28038, Chd1, Kera, Urod, Ddx23, Prr14, Pcyt1b, Atp1b4, Gpr25, Tp63, Pepf, Bsg, Rasgef1a, Ift20, App, Cdc14a, Pnma8b, Pnisr,
Grk6, Rufy2, Gtsf1l, Gmpr, Tmem14c, 2610021A01Rik, Klhdc4, Mmp17, Metrnl, Spag8, Rgs8, Kcnip1, St14, Ubap1, Hdgfl3, Klrb1c, Rhbdd2, Hace1, Syvn1, Palm3, Or11a4, Arrdc3, Mtus1, Nup214, Smim12,
Pold4, Spmip6, A230072I06Rik, Mbd2, Gpr19, Rad21, Fam78b, Slc72a1, Nova2, D430019H16Rik, Mrpl2, Strn4, 4930503B20Rik, Mon1b, Ist1, Aspm, Tex13a, Tmem237, Lrig2, Ebag9, Casp3, Rln1, Gpr12, Stat5b, Ralgds,
Dach1, Akr1c13, Eci2, Wnt1, Mypop, Pla2g2c, Atp6v1b1, Sbf2, Zfp382, Rad9b, Vmn1r211, Flna, Kiaa0100, Smim10l1, Mllt10, Gm4491, Rps15, Cog7, Sec24d, Vps9d1, Fbln2, Pm20d2, Amacr, Arhgef25, Ufl1,
H1f0, Zdhhc12, Tcap, Slc17a1, Xpo1, Ms4a19, Rpap1, Toporsl, Nkain4, Vps36, Heatr5a, Pcdhga12, Actl7a, Arpc5, Gdpd4, Tmem145, Traf4, Dgcr8, Utp14a, Ro60, Stard3, Ecm1, Nudt5, Ccdc89, Greb1,
Scrn1, Itgb4, Mynn, Spart, Keg1, Ash1l, Htr7, Psmd9, Bag5, H2-Ab1, Pomk, Fgf11, Qrfpr, Slco3a1, Gle1, Cutc, Acod1, Wbp1, Sdf4, Spred1, Sh2b1, Lamc2, Gtf3a, Ccdc54, Ier5,
Fgf17, Madcam1, Slf1, Cryba1, Fbxo27, Pclaf, Adgrg1, Srsf3, Lrrc63, Dnaaf2, Ccdc38, Acot12, Rfx6, Acot6, Ifrd1, Plau, Lhx2, Prkci, Rnf187, Or4c11, Csrp1, Cimip2b, Adcy1, Jpt2, Rnf126,
Hoxc8, Chmp1b2, Phkg2, Gata6, Lhx8, Zfand6, Unc93b1, Kirrel3, Trappc1, Ak3, Pinx1, Bfsp1, Pcnx4, Usp53, Dpysl2, Dock8, H1f8, Cfap263, Chfr, Ptprn2, Daw1, Ambra1, Matcap1, Col15a1, Kif1a,
Rasd1, Ptchd1as, Galp, Chga, Gm11168, Gimd1, Cdk2ap2, Scn9a, Ptpn20, Rab3b, Cul1, Zfp445, Hormad1, Lman2l, Capsl, Cep128, Dppa2, Ino80b, Fyb1, Paqr8, Ceacam13, Cnih3, Acsl4, Wfdc9, Apobec3,
Rragc, Prl2c3, Cc2d2a, Ncapd2, Fgfr4, Prnp, Barx1, Pold3, Mysm1, Wdr43, Slc48a1, Mrnip, Cd55, Mcrip2, Skp1, Lrrc27, Asphd1, Ocm, Dusp7, Itprid2, Gm27029, Slc37a1, Spire1, Ap4m1, Ndufv2,
Mtfmt, Itsn2, Fbxo40, Denr, Arhgdig, Rara, Spag1, Errfi1, Oaf, Noc3l, Tspyl5, Opa1, Tubb5, Tspyl2, Rnf44, Pde6c, Mrps2, Tmem26, Mrpl16, Fam25a, Kif7, Zfp579, Ppara, 1600014C23Rik, Rfc4,
Xkr6, Nppc, Foxj2, Fyn, Gpn3, Matn4, Igkv3-4, Myb, Fbxo47, Trim29, Atp1b1, Spns1, Pgbd1, Or2r2, Atxn7l3, Tmem232, Mrpl11, Gabrb1, Krt16, Trim58, Pik3r1, Lad1, Dusp16, Cass4, Meis1,
Nfasc, Iqce, Aagab, Or7e176, Lrrn4cl, Ric3, Bcar1, Cul4b, Slc38a8, Pln, Flywch2, Foxd2, Npcd, Hoxc11, Epas1, Klhl21, Mroh1, Peg12, Zmiz2, Trmt5, Npr1, Gm20662, Krr1, Ppfia3, Adsl,
Slc52a2, Gabra2, Hgd, Sec23a, Dhx33, Mettl25, Zfp142, Robo2, Troap, Taf5l, Bdh2, Slc22a28, Dars2, Dusp15, Chst11, Ndufb6, Phf20l1, Zfp36l1, Vwde, Usp35, Rftn2, Pacsin2, Or4a69, Zfp35, Dynlrb2,
Dnajc24, Adgrg3, Pars2, Dgcr6, Pcdhgb2, Sdc1, Cela3b, Txnl1, Pes1, Pus10, Nkd2, Plin4, Slc45a4, Commd6, Pus3, Rnf212, Casp8ap2, Cyp4f37, Kif20a, Rab8b, Tmem132b, Lrrc43, Sp3, Pnliprp2, Gclm,
Tcf4, Lin37, Api5, Top1, Cnot12, Bcap31, Trim8, Pgrmc2, Hspa12a, Map3k21, Calcb, Spata7, Mapk1ip1l, Gtf3c1, Spop, Tmco1, Ppfibp2, Ei24, Gm29427, Hypk, Slu7, Tns2, Serpine2, Gm9996, Ctsq,
Aldh3b1, Cfl2, Skor2, Mis12, Bpifa1, Mcm10, Hmgcl, Tmod3, Rasal2, Tspan31, Slc34a3, Plekhg6, Smim1, Rab2a, Slc25a24, H2ac7, Cdrt4, Gm20403, Hnrnpd, Slc39a7, H2ac23, Ube2q1, Ndufa1, Or8k21, Plod3,
Nherf1, Gm11099, Zfp574, Aldh1a1, Helq, Znfx1, Wfdc10, Borcs7, Map3k10, Ark2n, Hlx, Gale, Dolk, Ldhd, Albfm1, Herc6, Tmem70, Slc35a4, Ppp1r1c, Gdap1, Hrh3, Etfrf1, Gsdmd, Eif2b2, Brpf1,
Ezh1, Dennd6b, Or7e175, Prima1, Aars1, Hdac10, Tmc1, Lipk, Spata19, Heatr1, D1Pas1, Slc44a5, Iws1, Lypd9, Kcnh5, Hoxc6, Dlgap2, Cyb5a, Mafb, Eme1, Sbf1, Slc7a5, Nlrp1a, Cks2, Il1rl1,
Zfp942, Utf1, Sox14, Lonrf2, Pde5a, Plekhj1, Usp49, Mcat, Ccna2, Adgrg2, Insl6, Rhd, Fam174c, Lhx5, Tra2b, Abcb9, Slit1, Arl1, Unc13b, Plekhg3, Cbll1, Apoe, Garin5b, C2cd4a, Gnpda1,
Cep290, Thpo, Fat2, Faiml, Marchf9, Vps16, Med15, Smc6, Psma7, Mcl1, Ddc, Cluh, Snhg11, Mrps18c, Ccdc126, Btbd16, Nalf1, Adamtsl4, Sfswap, Klhl9, H2bc3, Coq10a, Slc15a2, Ppp6r2, Mfn1,
Gpr152, Vill, Klrb1a, Parp10, Pals2, Glt28d2, E230025N22Rik, Syap1, Ang2, Slc8a2, Klhl3, Atp6v0a4, Ttc38, Muc4, Zfp959, Rnf121, Slfn5, Ppp5c, Calcr, Nup153, Wasf2, Mtrf1l, Tubb4b, Scmh1, Igsf23,
Pcp2, Npw, Epha4, Arhgap21, Fcho2, Alg9, Taf15, Ska2, Slc25a14, Nr2c2, Hmga2, Bst1, Gltd3, Ubac2, Ackr2, Dhx34, Tbce, Ncald, A630095N17Rik, Pigr, Sepsecs, Kdf1, Pdzph1, Or5w16, Mettl21e,
P4ha1, Uri1, Wnt2, Natd1, Baiap3, Stx17, Bag3, Unc50, Grap, B4galt3, Prkg1, Tnfaip1, Sim1, Dph7, Kcnab2, Slco1a4, Cdk5rap1, Polm, Klc1, Myl2, Psmg2, Cd19, Chi3l1, Snx11, Prkcz,
Or5ac19, Sdr16c6, Akap1, Erbb3, Cfap45, Zfp81, Rps13, Nxf7, Nop9, Gmpr2, Erich2, Rex1bd, Ripk1, Brca1, Zim1, Pdhx, Slc12a4, Cd164l2, Sowahc, Ska1, Dock1, S100a8, Vmn1r65, Hsdl1, Sqor,
Chl1, Or2a14, Cox5a, Zcchc14, Fastkd3, Tanc1, Slc6a6, Atad1, Gabpb1, Ces1h, Tmem209, Rab3c, Or5d16, Ankub1, Casp7, Cyb5rl, Zmynd12, Lce1j, Trim13, Tdh, Tmem53, Cops9, Spa17, Slc6a20a, Taf10,
Or6c76, Gm10447, Eif4enif1, Ccdc73, C1qbp, Or8k22, Ip6k1, Fem1a, Tspear, Wdr37, Dars1, Clpb, Tbc1d17, Slc35f6, Tmem150c, Ccdc190, Bcat2, Rassf3, Aldh1a3, Egln3, Siral2, Il21r, Plppr3, Syce2, Sil1,
Aar2, Kcnmb4, Tmem196, Clca3a2, Myl6b, Frmd4a, Zfp60, Cst12, H2-D1, Adamts17, Dtx3, Abcd3, Trim26, Shisal2b, Pabpc1, Mc3r, Aspscr1, Cdc42ep5, Raver1, Itga3, Gpx8, Bcl11b, Hs3st2, Fndc3a, Vps50,
Vpreb1a, Cenpe, Ccdc178, Klc2, Aldh8a1, Prf1, Lpxn, Mtmr4, Zfp951, Mup1, Arhgap12, Wdr75, Gss, Styxl1, Cd36, 1700056E22Rik, Cdc25c, Oser1, Nlgn1, Trim14, Ndufa7, Gfra2, Pgm3, Nab1, Spz1,
Apoc2, Zc3h11a, Cfap184, Fen1, Fbxl19, Bicd1, Lat2, Zfp322a, Elovl5, Gc, Trmt9b, Aff2, Prnd, Ctu1, Gm17087, Nrxn3, Sertm2, Vrtn, Stard8, Arpc2, Gm12886, Zbtb9, Cmtm8, Tmem74b, Or9s15,
Fam107b, Cbln4, Hddc3, Mtnd4, Glra3, Tfe3, Cst8, Dnajb1, Rnf7l, Inafm1, Arl5b, Ndufs2, Eea1, Zbtb10, Ube2q2l, Baz2a, Cpa3, Dgke, Ube2j1, S100a6, Bcap29, Itgb8, Tmem210, Mcpt1, Ptpn1,
Vmn2r16, Ccdc170, Gm14403, Krt83, Nexn, Afg1l, Nudt16l1, Krtap12-20, Slc16a13, Smim41, Uap1l1, Pbx3, Gdpd2, Slc11a1, Zfp598, Ndufa6, Hyls1, Gykl1, Mapk14, Plac8, Tmem120b, Or8b50, Itpr1, Sir2l1, Glo1,
Or10q1b, Ocln, Krtap16-1, Kcmf1, Col6a5, Cnst, Styx, Cd209a, Fdps, F11r, Gsap, Nle1, Fbxo5, Itga4, Ctsb, Srp19, Itih3, Sash3, Pitpnm3, Khdrbs3, Apol6, Espl1, Cars1, Ipp, Kcnh1,
Ces1c, Cox5b, Rmnd5a, Golm2, Psapl1, Or8s8, Akr1b1, Angptl2, Prr5, Cystm1, Mob3c, Ccdc92b, Taf13, Wdr13, Cip2a, Snapc1, Laptm4a, Trim2, Adh7, Plod1, Gsg1l2, Dcun1d1, Pdpk1, Wnk4, Khdc3,
Sack1b, Slc7a9, Kdm5a, Ube2j2, Psma1, Plpp6, Lman2, Creld2, Crisp2, Mlip, Rhcg, Exph5, Ssc4d, Pdp1, Brpf3, Prg3, Pgs1, Armcx6, Sinhcaf, Hipk1, Scn1a, Fau, Tcl1, Rars1, Ykt6,
Mia2, Slc13a4, Myef2, Twist1, Ercc6l, Zbtb11, Aatk, Smim10l2a, Pmm1, Slk, Gys2, Isg15, Pcdhb15, Gm10842, Fkbp6, Bicral, Nxph2, Catsperz, Patj, Fry, Tbpl1, Pomt2, Vmn2r9, Trim28, Ube4a,
Psca, Scgb2b2, Hnf1a, Rab11fip4, Ufsp1, BC049762, Zfp819, Atxn2l, Or51h5, Wdr46, Telo2, Cdca7, Ache, Sgpp2, Paqr4, Amot, Crls1, Dync1li1, Slc4a1ap, H1f9, Rbm12b1, Gas2l3, Susd1, Dennd1b, Rabgap1,
Tra2a, Crygs, Prkag2, Odr4, Serpina7, Baat, Mki67, Nipsnap3a, C9, Uchl5, Cttnbp2, Slc25a40, Brf2, Ddx20, Gm10762, Top6bl, Golph3l, Zbtb48, Scart2, Uqcrb, Cdon, Klk1b24, Slc38a9, Tnnt2, Gpbp1l1
